Organism: Homo sapiens
Source: miEAA, miRWalk GO mature

microRNAs (76):
hsa-let-7a-5p, hsa-let-7b-5p, hsa-let-7c-5p, hsa-let-7d, hsa-let-7d-5p, hsa-miR-1-3p, hsa-miR-101-3p, hsa-miR-103a-3p, hsa-miR-106a-5p, hsa-miR-106b-5p, hsa-miR-107, hsa-miR-10a-5p, hsa-miR-122-5p, hsa-miR-1226-3p, hsa-miR-1229-3p, hsa-miR-124-3p, hsa-miR-125a-5p, hsa-miR-125b-5p, hsa-miR-1260b, hsa-miR-128-3p, hsa-miR-1296-5p, hsa-miR-130a-3p, hsa-miR-130b-3p, hsa-miR-130b-5p, hsa-miR-132-3p,
hsa-miR-145-5p, hsa-miR-148b-3p, hsa-miR-154-5p, hsa-miR-155-5p, hsa-miR-16-5p, hsa-miR-17-5p, hsa-miR-186-5p, hsa-miR-18a-5p, hsa-miR-191-5p, hsa-miR-192-5p, hsa-miR-195-5p, hsa-miR-19b-3p, hsa-miR-206, hsa-miR-20a-5p, hsa-miR-21-5p, hsa-miR-214-3p, hsa-miR-215-5p, hsa-miR-218-5p, hsa-miR-22-3p, hsa-miR-221-3p, hsa-miR-222-3p, hsa-miR-23b-3p, hsa-miR-26b-5p, hsa-miR-27a-3p, hsa-miR-296-3p,
hsa-miR-29a-3p, hsa-miR-29c-3p, hsa-miR-320a-3p, hsa-miR-326, hsa-miR-335-5p, hsa-miR-339-5p, hsa-miR-342-3p, hsa-miR-34a-5p, hsa-miR-372-3p, hsa-miR-374a-5p, hsa-miR-377-3p, hsa-miR-423-5p, hsa-miR-424-5p, hsa-miR-425-5p, hsa-miR-484, hsa-miR-503-5p, hsa-miR-505-3p, hsa-miR-519a-3p, hsa-miR-542-3p, hsa-miR-625-5p, hsa-miR-7-5p, hsa-miR-744-5p, hsa-miR-9-5p, hsa-miR-92a-3p, hsa-miR-93-3p,
hsa-miR-98-5p

microRNA set: GO0048812 neuron projection morphogenesis
